Organism: Homo sapiens
Source: Harmonizome dataset GeneRIF Biological Term Annotations
Set type: biological term
Association: gene-biological term associations from literature-supported statements describing functions of genes
Measurement: association by literature curation

Genes (217):
NFATC2, AICDA, KCNH2, PML, PNPO, STXBP1, SOX2, PCSK5, SMAD4, MAPK1, EPS8, NEIL1, CKS1B, ERCC1, CLPTM1L, INA, COL27A1, MIR15A, ERBB2, PARD3, MST1, SUMO3, HMGA2, BAX, DRD2,
AURKB, VEGFA, PTEN, YWHAZ, SPECC1, UBE3A, SOD1, FURIN, ITGB1, STAT1, FES, SIRT1, IL6, CHRM3, UBAC2, PPP2CA, EGLN2, MC4R, NUDT1, ARHGEF3, TECPR2, CADM2, ABL1, SPINT2, CCR5,
GTF2I, MIR155, SIK1, HMGCL, GJB2, SCRIB, AXL, PTTG1, IL23R, GNA12, RAB23, PIKFYVE, FCGR1A, PTPN22, CD22, CCN2, PTK2, ATR, EZR, MAPK8, MSH5, HLA-DQB1, NOTCH2, IFNLR1, HNRNPL,
WNT10B, IKBKE, MDK, CFLAR, LSAMP, ZEB2, NAPA, TSC1, CHD5, CAMK4, BRCA2, COL1A1, SP1, ADORA2B, FDPS, LRRK2, CCL4, LGALS9C, BRAF, FAS, RPA2, ERCC4, H3-4, ADCY7, ATP1A3,
CALCRL, NCAM1, DEK, ZBTB7B, SPR, SORCS1, EEA1, IL6R, ESPL1, CYP2J2, NHERF1, HSD11B1, IL6ST, TNFRSF1A, MAP2K1, SPINK7, BIRC3, TLR2, ABI1, CCL3, RIPK1, HOMER1, TLR4, EPHA2, EMSY,
TCN1, SELE, CARM1, ZNF185, RHOA, FASLG, SRSF3, KLF4, GNRH1, SP3, TGFB1, GRM1, TP53, NET1, CCL27, FRMD6, IKZF3, SNAP29, CLDN2, ESR1, SNAI2, APOE, APP, PRKN, POMC,
CD40LG, MAPT, UHRF1, PIN1, PSMC5, SOX1, F8, CGAS, SMARCA2, UGT1A, MYLK, IRAK2, CD34, BASP1, TNFSF11, ANKK1, CCL2, LRP1, ELAVL4, CXCL8, SMARCA4, VWF, DDR2, HTR7, MPZ,
VRK2, FFAR1, ST13, HSPD1, WT1, MALT1, TRIP6, GRIK1, CASP5, TNF, KLF15, POLH, SLC25A40, DRD4, FOXP3, TP73, NPM1, STAT3, MIR210, SCN1A, TGFBR2, BCL10, A4GALT, PPARGC1A, FGF10,
ADM, TNC, SLC6A4, IRGM, F10, TWNK, MIR195, JUP, LPP, PRKCI, SLC29A1, CREBBP, EGR1, CAV1, MBD5, PTPA, FOXO1

Gene set: implicates
